stomach (part 1 of 3)
Sus scrofa, TISSUES (Jensen lab), experiments channel; confidence from 1 to 5

A dilatation of the alimentary canal of a vertebrate communicating anteriorly with the esophagus and posteriorly with the duodenum.

Identifier: BTO:0001307
Parent terms: part of gastrointestinal tract
Child terms with annotated genes: stomach smooth muscle (9019)
Aspect: BrendaTissueOBO
Further genes annotated only to more specific terms: 368

Genes annotated directly (1):
- GLI4 (GLI family zinc finger 4): confidence 1, Array | confidence 0, Array

Genes annotated directly: confidence 0, Array (2943):
A0A286ZQC2_PIG, A0A286ZS45_PIG, A0A287A642_PIG, A0A287A7T3_PIG, A0A287ALR0_PIG, A0A287ANG8_PIG, A0A287ANY8_PIG, A0A287AP59_PIG, A0A287AZS3_PIG, A0A287B0D9_PIG, A0A287B5P1_PIG, A0A287B8J8_PIG, A0A287BDN8_PIG, A0A287BHN8_PIG, A0A287BI91_PIG, A0A287BKE9_PIG, A0A287BKK9_PIG, A0A287BMT3_PIG, A0A287BRI2_PIG, A0A287BS73_PIG, A0A5G2Q838_PIG, A0A5G2QH53_PIG, A0A5G2QXZ6_PIG, A0A5G2R3N2_PIG, A0A5G2RCA9_PIG,
A0A5G2RDH0_PIG, A0A5G2RF30_PIG, A4GNT, AADAT, AAMDC, AARD, AASS, ABCB5, ABCC8, ABHD15, ABLIM2, ABRA, ABRAXAS1, ABT1, ACAA1, ACAN, ACAP1, ACAP3, ACBD4, ACKR5, ACMSD, ACOD1, ACOT4, ACR, ACRBP,
ACSM5, ACTL10, ACTL7B, ACTR5, ACTRT2, ACTRT3, ACVR1C, ADAD1, ADAM11, ADAM2, ADAM21, ADAM23, ADAMTS14, ADAMTS16, ADAMTS3, ADAMTS4, ADAMTS7, ADAMTSL2, ADARB2, ADCK2, ADCY10, ADCY2, ADCY3, ADCY4, ADCYAP1,
ADGRA1, ADGRD2, ADGRE4, ADGRF3, ADGRG7, ADH1C, ADIG, ADRA1D, ADRA2B, ADSS1, ADTRP, AGFG2, AGMAT, AGMO, AGXT, AHRR, AICDA, AIFM3, AIMP2, AIPL1, AIRE, AK5, AKAP3, AKAP5, AKIP1,
AKNA, ALAS2, ALB, ALDH1A3, ALDH1B1, ALDOB, ALG1, ALG9, ALKBH1, ALOX15B, ALPL, ALX1, AMBRA1, AMDHD1, AMHR2, AMIGO2, AMMECR1L, AMOTL2, AMPD3, AMZ1, ANGPT1, ANGPT4, ANKLE1, ANKMY1, ANKRD33,
ANKRD33B, ANKRD35, ANKRD61, ANKRD66, ANKS1B, ANKS4B, ANXA9, AOAH, AP3D1, AP3M2, APBA2, APIP, APOA2, APOB, APOBEC1, APOBR, APOC2, APOM, APTX, AQP10, AQP11, AQP2, AQP6, AQP8, AQP9,
ARHGAP1, ARHGAP11A, ARHGAP22, ARHGAP23, ARHGAP44, ARHGEF19, ARHGEF28, ARHGEF33, ARID3C, ARL3, ARL4D, ARL5B, ARL6IP4, ARL9, ARMC8, ARMH4, ARPP21, ARR3, ARSG, ART4, ASB2, ASB4, ASGR2, ASPA, ASPM,
ASS1, ASTN1, ASTN2, ASXL3, ATAD3A, ATCAY, ATG16L2, ATL1, ATOH1, ATP1A3, ATP1B4, ATP8B4, ATRIP, AUNIP, AVP, AVPR1B, AVPR2, AWAT2, AZGP1, B3GALT1, B3GALT2, B3GALT4, B3GAT1, B3GAT2, B3GNT4,
B4GALT6, BAALC, BAHD1, BAIAP3, BAMBI, BAP1, BARHL1, BARHL2, BARX2, BATF2, BATF3, BBS10, BBS12, BBS7, BCAN, BCL2L10, BCL2L12, BCL7A, BCO1, BCO2, BCS1L, BEND4, BEND6, BEST4, BEX3,
BEX5, BFSP1, BFSP2, BGLAP, BIN2, BIVM, BLM, BLOC1S6, BLVRB, BMAL2, BMERB1, BMX, BNIP5, BNIPL, BPIFA2, BPIFC, BRAT1, BRD8, BRINP2, BRINP3, BRMS1L, BSP1, BSX, BTN1A1, BTNL9,
C11orf42, C11orf53, C11orf65, C11orf97, C12orf50, C12orf56, C12orf66, C13H3orf52, C13orf46, C14H10orf120, C14H22orf31, C14H8orf74, C14orf93, C17H20orf173, C17H20orf96, C17orf113, C17orf64, C17orf80, C1D, C1H15orf61, C1orf115, C1orf56, C1orf94, C1QL2, C1QTNF12,
C21orf62, C2orf49, C2orf66, C2orf80, C3H16orf54, C3H16orf90, C3H16orf96, C3orf67, C3orf84, C4BPB, C4H1orf162, C4H1orf52, C4H8orf33, C4orf33, C5AR2, C5H12orf57, C5orf22, C5orf49, C6H19orf18, C6H1orf141, C6H1orf174, C8A, C8H4orf50, C8orf34, C9orf116,
CA5B, CABLES2, CACNA1G, CACNA1S, CACNA2D2, CACNA2D4, CACNB1, CACNG1, CACNG5, CACNG6, CACYBP, CALB1, CALHM4, CALHM6, CALML5, CAMK4, CAMKV, CAPN1, CAPN11, CAPN12, CAPS2, CAPSL, CARMIL3, CASQ1, CATIP,
CATSPERG, CAVIN4, CBLN2, CBLN3, CBLN4, CBR3, CBX1, CBY2, CC2D2B, CCBE1, CCDC121, CCDC122, CCDC13, CCDC136, CCDC141, CCDC146, CCDC148, CCDC15, CCDC166, CCDC17, CCDC170, CCDC177, CCDC18, CCDC180, CCDC185,
CCDC188, CCDC191, CCDC198, CCDC30, CCDC33, CCDC40, CCDC42, CCDC51, CCDC62, CCDC68, CCDC70, CCDC77, CCDC81, CCDC85A, CCDC89, CCL22, CCL27, CCL3L1, CCL8, CCNB1IP1, CCNE2, CCNJL, CCNO, CCR1, CCR5,
CCR7, CCR9, CD1.1, CD101, CD14, CD151, CD164L2, CD180, CD19, CD1E, CD200, CD226, CD244, CD27, CD274, CD28, CD300C, CD300LB, CD5L, CD70, CD80, CD8B, CDC6, CDCA2, CDCA4,
CDCA5, CDH15, CDH18, CDH19, CDH2, CDH24, CDHR3, CDHR4, CDK15, CDK5R1, CDKL1, CDKN3, CDNF, CDT1, CDX2, CEACAM19, CEACAM21, CEBPE, CELF3, CELF4, CELF6, CENPF, CENPP, CENPQ, CENPS,
CENPT, CEP128, CEP135, CEP162, CEP250, CEP290, CEP44, CEP55, CEP57L1, CEP63, CEP70, CEP78, CERCAM, CFAP100, CFAP119, CFAP184, CFAP221, CFAP298, CFAP36, CFAP45, CFAP46, CFAP52, CFAP61, CFAP69, CFAP73,
CFAP91, CFAP96, CHAC1, CHAC2, CHAF1B, CHAT, CHD5, CHIT1, CHML, CHN1, CHRAC1, CHRNA1, CHRNA10, CHRNA2, CHRNA3, CHRNA5, CHRNA7, CHRNB1, CHRNG, CHST13, CHST7, CHTF18, CIAO3, CIMAP1B, CIMAP1C,
CIMIP2A, CIMIP2B, CIMIP2C, CIT, CKAP4, CKS2, CLDN14, CLDN15, CLDN16, CLDN19, CLDN22, CLDN25, CLDN6, CLDN8, CLDND2, CLEC12A, CLEC1A, CLEC3A, CLEC5A, CLIP4, CLMB, CLRN3, CLSPN, CLSTN3, CLVS2,
CLYBL, CMKLR2, CMSS1, CMTM5, CMYA5, CNDP1, CNGA2, CNGA3, CNIH3, CNKSR1, CNKSR2, CNMD, CNN2, CNOT6, CNR1, CNR2, CNTN3, CNTN5, CNTN6, CNTNAP1, CNTROB, COCH, COIL, COL10A1, COL11A1,
COL16A1, COL19A1, COL25A1, COL26A1, COL27A1, COL28A1, COL7A1, COL9A1, COLQ, COMMD6, CORIN, COX16, COXFA4L2, CPA1, CPA6, CPLANE2, CPLX3, CPN1, CPNE4, CPNE5, CPNE8, CPS1, CRABP2, CRACDL, CREG2,
CRIP3, CRISP1, CRISP2, CRISPLD1, CRLF1, CROCC, CRPPA, CRTAM, CRY1, CRYBA4, CRYBB1, CRYBB2, CRYGS, CRYM, CSAD, CSF3, CSGALNACT1, CSMD2, CSNK1A1, CSNK1G3, CST11, CST7, CST9L, CSTF2, CT55,
CTPS1, CTSL, CUTC, CWC15, CX3CR1, CXCR3, CXCR5, CXHXorf66, CXorf56, CXXC5, CYB561D2, CYB5R4, CYP11A1, CYP19A1, CYP1A1, CYP1A2, CYP24A1, CYP26C1, CYP46A1, CYP7A1, CYREN, CYSLTR2, CYTL1, DAGLB, DAPK1,
DAPL1, DAPP1, DAXX, DAZL, DBH, DCAF12L2, DCBLD2, DCDC2, DCHS2, DCLK3, DCLRE1B, DCLRE1C, DCPH1, DCST2, DCTN6, DDIAS, DDN, DDO, DDX11, DDX31, DDX4, DDX46, DDX51, DDX59, DEDD2,
DEFB114, DEFB129, DENND2A, DENND4B, DENND5B, DEPDC1B, DEPP1, DGKK, DHH, DHODH, DHRS13, DHRS9, DHX34, DHX38, DIAPH1, DIO1, DIO3, DIPK1C, DIS3L, DISC1, DKK1, DLEC1, DLGAP1, DLGAP5, DLX1,
DLX2, DLX3, DMAC1, DMAC2L, DMBX1, DMKN, DMP1, DMRT1, DMRT2, DMRTA1, DMRTC2, DMTN, DNA2, DNAAF10, DNAAF2, DNAH10, DNAH11, DNAH9, DNAI1, DNAI3, DNAJC11, DNAJC18, DNAJC27, DNAJC28, DNAJC5B,
DNAJC5G, DNAJC6, DNAL4, DNALI1, DNTT, DOCK3, DOCK4, DOK2, DOK4, DOK7, DPH6, DPP3, DPPA2, DPPA5, DPY19L4, DPYS, DPYSL4, DPYSL5, DRAM1, DRC11, DRC2, DRC4, DRGX, DSCAM, DSCAML1,
DSCC1, DSE, DSN1, DTX1, DTX4, DUOXA1, DUSP15, DUSP21, DUSP26, DVL3, DYNC1I1, DYNC2I2, DYNLT4, DZIP1L, DZIP3, E2F1, E2F7, EARS2, EBF2, EBF4, ECRG4, EDARADD, EFCAB11, EFCAB12, EFCAB6,
EFCC1, EFHC1, EFNA3, EFNB3, EGFL6, EGFLAM, EGR2, EGR3, EHD2, EIPR1, ELAC2, ELAPOR2, ELAVL3, ELFN2, ELK4, ELOVL3, ELP5, ELP6, EML5, EMX1, EN1, ENC1, ENDOG, ENO3, ENPEP,
EOMES, EPB41L5, EPHA8, EPHB6, EPHX3, EPO, EPS8L1, ERCC4, ERCC6, ERI1, ERICH3, ERMARD, ESAM, ESM1, ESPL1, ESPN, ESR2, ETNK2, ETV4, ETV7, EVC, EVPL, EVX1, EXO1, EXOC3L1,
EXOC3L2, EXOC3L4, EXOC6, EXOSC2, EXOSC3, EXOSC5, EXTL1, EXTL2, EZH2, F1RGA1_PIG, F1RHG2_PIG, F1RJ99_PIG, F1RNR1_PIG, F1RQ46_PIG, F1RUF1_PIG, F1RYF6_PIG, F1S1H9_PIG, F1S1S3_PIG, F1S501_PIG, F1S6S2_PIG, F1S987_PIG, F1S9H7_PIG, F1SBB8_PIG, F1SBY7_PIG, F1SER8_PIG,
F1SFT7_PIG, F1SGR9_PIG, F1SMF9_PIG, F1SMH2_PIG, F1SPF1_PIG, F1SSK4_PIG, F1SSN1_PIG, F1ST22_PIG, F1SUY7_PIG, F5, FAAH, FABP1, FABP6, FADS2, FAIM, FAM110A, FAM124A, FAM133B, FAM161A, FAM161B, FAM162B, FAM169A, FAM171A2, FAM177A1, FAM180A,
FAM181B, FAM186B, FAM187A, FAM209B, FAM20C, FAM219B, FAM222B, FAM227B, FAM228A, FAM237A-2, FAM25A, FAM78B, FAM81A, FAN1, FANCB, FANCD2, FANCE, FANCI, FANCL, FANCM, FARP2, FARS2, FASLG, FASTK, FASTKD1,
FASTKD2, FBF1, FBLL1, FBLN7, FBXL16, FBXL7, FBXL8, FBXO15, FBXO24, FBXO31, FBXO41, FBXO48, FBXO5, FBXW10B, FBXW8, FCAMR, FCMR, FCRL6, FCRLB, FDXR, FERD3L, FEZ1, FFAR1, FFAR2, FGB,
FGD2, FGF13, FGF14, FGF17, FGF18, FGF2, FGF20, FGF21, FGF5, FGF6, FGF9, FGFBP1, FGG, FHL5, FIGNL1, FITM1, FIZ1, FKBP7, FKBPL, FKRP, FLYWCH2, FMNL1, FMO3, FN3K, FN3KRP,
FNBP4, FNDC5, FNDC7, FNDC8, FNDC9, FOLH1B, FOXE1, FOXH1, FOXI1, FOXN1, FOXRED2, FREM2, FRMD5, FRMPD1, FRMPD2, FRMPD3, FRMPD4, FRS3, FSCN2, FST, FSTL5, FTCD, FTSJ3, FUZ, FXYD2,
FXYD4, FYB2, FZD3, G0S2, G6PC2, GAB3, GABBR2, GABPB1, GABRB2, GABRD, GABRG2, GABRQ, GAD2, GALNT15, GALNT16, GALR2, GAPDHS, GAR1, GARIN1A, GARIN2, GARIN3, GARIN4, GARNL3, GAS2, GAS2L2,
GASK1B, GAST, GATB, GATM, GBA3, GBX2, GC, GCAT, GCHFR, GCK, GCNT1, GCSAM, GDAP1, GDF2, GEMIN6, GEMIN8, GEN1, GFI1, GFI1B, GFRA2, GGT1, GGT6, GH1, GHDC, GIMAP8,
GINS2, GINS3, GJA5, GJA9, GJB7, GJD2, GKAP1, GLDN, GLP1R, GLP2R, GLRA2, GLRB, GLTPD2, GNB3, GNG13, GNPNAT1, GOLGA7B, GP1BA, GPALPP1, GPATCH11, GPATCH3, GPATCH4, GPC2, GPHB5, GPKOW,
GPR12, GPR143, GPR153, GPR158, GPR161, GPR17, GPR19, GPR26, GPR37L1, GPR6, GPR75, GPR82, GPR83, GPR85, GPR87, GPRASP2, GPRC6A, GPX5, GRAMD2B, GRAP, GRB14, GREB1, GREM2, GRHL3, GRIA2,
GRIA4, GRIK2, GRIN2D, GRIN3A, GRIP1, GRIP2, GRK1, GRM1, GRM3, GRM4, GRPEL1, GRWD1, GSC, GSDME, GSG1L2, GSX1, GSX2, GTSE1, GTSF1, GZMA-2, GZMK, HAGH, HAGHL, HAL, HAO2,
HAPLN2, HAUS4, HAUS5, HAVCR2, HBE1, HBM, HBZ, HCAR1, HCK, HCN1, HCN4, HCRTR1, HDAC11, HDAC8, HDC, HDDC2, HDGFL1, HDHD5, HEATR6, HEMK2, HENMT1, HEPACAM, HEPHL1, HERC3, HERC5,
HEY1, HEY2, HFM1, HGFAC, HHIPL2, HIRIP3, HJURP, HK3, HKDC1, HLA-DOB, HMCN2, HMGB2, HMGB3, HMMR, HNRNPUL2, HOGA1, HOXA10, HOXA13, HOXA9, HOXB1, HOXB13, HOXB7, HOXB8, HOXB9, HOXC4,
HOXD1, HOXD10, HOXD12, HOXD13, HOXD3, HOXD8, HOXD9, HPCAL4, HPD, HPF1, HPN, HPRT1, HPS4, HPX, HRC, HRG, HROB, HS3ST2, HS3ST5, HSPA12B, HSPB9, HSPBP1, HTR1E, HTR2A, HTR3A,
HTR6, HYAL2, HYAL3, HYAL4-2, I3LAM0_PIG, I3LBW9_PIG, I3LN83_PIG, I3LP47_PIG, I3LP88_PIG, IAPP, IBSP, ICAM3, ID3, IDO1, IER3, IFN-ALPHA-4, IFN-DELTA-5, IFNAR2, IFT140, IFT27, IFT38, IFT54, IFT56, IFT74, IFT80,
IGDCC4, IGFBP1, IGFBPL1, IGFN1, IGSF10, IGSF11, IGSF21, IGSF6, IGSF9B, IL10, IL12RB1, IL13, IL16, IL17REL, IL1B, IL1B2, IL1RAPL1, IL1RAPL2, IL21R, IL22RA2, IL23R, IL4I1, IL5RA, IL7R, IL9R,
ILDR2, IMPDH1, IMPG1, INA, INHBA, INHBE, INMT, INO80B, INO80C, INSM2, INSYN1, INTS10, INTS13, IPO4, IPO7, IQCC, IQSEC2, IQUB, IRAK1BP1, IRF5, IRF8, IRS4, IRX3, IRX4, ISCA2,
ISG20, ITGAM, ITGB7, ITIH1, ITIH3, ITM2A, ITPRID1, IZUMO1R, IZUMO2, IZUMO3, JAKMIP1, JAKMIP3, JMJD7, JPH3, K7GLA3_PIG, K7GLM8_PIG, KAZALD1, KAZN, KBTBD3, KBTBD8, KCNA7, KCNC1, KCNC4, KCND1, KCNG3,
KCNG4, KCNH4, KCNH6, KCNH7, KCNH8, KCNIP1, KCNJ1, KCNJ10, KCNJ14, KCNJ4, KCNJ6, KCNJ9, KCNK12, KCNK13, KCNMB3, KCNS1, KCNS3, KCNT1, KCTD13, KCTD18, KCTD7, KHDC3L, KHSRP, KIAA0319, KIAA0586,
KIAA0754, KIAA1143, KIAA1328, KIAA1549L, KIAA1614, KIAA1755, KIAA1958, KIF12, KIF14, KIF18B, KIF1A, KIF22, KIF23, KIF26B, KIF27, KIF4A, KIF5A, KIRREL3, KISS1, KL, KLHDC7A, KLHDC9, KLHL12, KLHL21, KLHL25,
KLHL3, KLHL31, KLHL33, KLHL38, KLHL4, KLHL40, KLHL41, KLHL8, KLK1, KLKB1, KLRG1, KLRG2, KLRK1, KMT5B, KPNA1, KPNA5, KRIT1, KRR1, KRT12, KRT24, KRT32, KRT34, KRT35, KRT36, KRT5,
KRT73, KRT82, KRT84, KRTDAP, KSR2, KYAT1, L1CAM, L3MBTL3, LACTB, LACTBL1, LAG3, LAGE3, LAMA1, LARP1B, LARP6, LARS2, LAX1, LAYN, LBX1, LBX2, LCMT2, LCN10, LCN6, LCN9, LENG1,
LENG9, LEP, LGALS12, LGALS2, LGI4, LGR6, LHCGR, LHFPL5, LHX1, LHX4, LHX8, LHX9, LIG1, LIN28A, LIN7A, LIPC, LIPT2, LMCD1, LMLN, LMX1A, LMX1B, LNP1, LNPK, LNX1, LOC100151922,
LOC100152003, LOC100152475, LOC100152566, LOC100152623, LOC100152824, LOC100153261, LOC100153496, LOC100153719, LOC100153863, LOC100153913, LOC100154323, LOC100154405, LOC100154723, LOC100154782, LOC100155088, LOC100155267, LOC100155678, LOC100155738, LOC100155759, LOC100155823, LOC100156107, LOC100156119, LOC100156142, LOC100156231, LOC100156285,
LOC100156421, LOC100156611, LOC100156740, LOC100156904, LOC100156995, LOC100157017, LOC100157169, LOC100157285, LOC100157391, LOC100157508, LOC100157581, LOC100157950, LOC100158069, LOC100511340, LOC100511639, LOC100511891, LOC100511945, LOC100512238, LOC100512549, LOC100512873, LOC100512945, LOC100512976, LOC100513011, LOC100513259, LOC100513291,
LOC100513390, LOC100513415, LOC100513557, LOC100513817, LOC100514356, LOC100514465, LOC100514671, LOC100514986, LOC100515042, LOC100515044, LOC100515559, LOC100515784, LOC100515824, LOC100516036, LOC100516039, LOC100516454, LOC100516720, LOC100516797, LOC100516817, LOC100516891, LOC100516963, LOC100517285, LOC100517502, LOC100517545, LOC100517900,
LOC100518052, LOC100518301, LOC100518442, LOC100518616, LOC100518622, LOC100519506, LOC100519606, LOC100519674, LOC100519710, LOC100520117, LOC100520313, LOC100520342, LOC100520442, LOC100520491, LOC100520757, LOC100520991, LOC100521027, LOC100521229, LOC100521232, LOC100521825, LOC100522080, LOC100522088, LOC100522145, LOC100522147, LOC100522551,
LOC100523076, LOC100523123, LOC100523420, LOC100523670, LOC100523805, LOC100523913, LOC100524022, LOC100524156, LOC100524336, LOC100524576, LOC100525026, LOC100525053, LOC100525346, LOC100525476, LOC100525729, LOC100620277, LOC100620532, LOC100621423, LOC100621771, LOC100622082, LOC100622415, LOC100622779, LOC100624085, LOC100624109-2, LOC100624136,
LOC100625111, LOC100625662, LOC100626147, LOC100626731, LOC100628183, LOC100736569, LOC100736607, LOC100736710, LOC100736743, LOC100736929, LOC100737060, LOC100737069, LOC100737224, LOC100737816, LOC100737981, LOC100738083, LOC102157603, LOC102159067, LOC102162791, LOC102164641, LOC102164650, LOC102165149, LOC102165484, LOC102165928, LOC106504368,
LOC106504438, LOC106504545, LOC106505000, LOC106506965, LOC106507488, LOC106508962, LOC106509673, LOC106510297, LOC110255172, LOC110255212, LOC110255221, LOC110255769, LOC110255867, LOC110256445, LOC110256581, LOC110257692, LOC110257698, LOC110258123, LOC110258217, LOC110258631, LOC110258855, LOC110258900, LOC110258939, LOC110258963, LOC110259006,
LOC110259877, LOC110260678, LOC110261298, LOC110262260, LOC110262267, LOC396700, LOC396790, LOC396795, LOC397380, LONRF1, LONRF2, LOXL3, LPAR3, LPCAT2, LRAT, LRATD1, LRFN1, LRFN2, LRIF1, LRIT1, LRIT2, LRP2BP, LRP3, LRRC15, LRRC18,
LRRC30, LRRC38, LRRC42, LRRC43, LRRC49, LRRC51, LRRC61, LRRC63, LRRC66, LRRC74B, LRRC75B, LRRC8C, LRRC8E, LRRIQ1, LRRN3, LSM14B, LTB4R2, LTV1, LY6H, LY9, LY96, LYAR, LYPD3, LYPD5, LYPD6B,
LYRM1, LYSET, LYSMD1, LZTS3, MAB21L4, MAD1L1, MAGEH1, MAGEL2, MAGIX, MAGOH, MAMSTR, MAN2B2, MAP2K6, MAP3K6, MAP6, MAP7D3, MAP9, MAPK8IP3, MAPT, MARCHF1, MARCHF4, MARCHF8, MASP1, MATCAP2, MATN1,
MB21D2, MBLAC2, MBOAT4, MCF2, MCF2L2, MCHR1, MCM10, MCM3, MCM9, MCMDC2, MCPH1, MCTS1, MCUB, MEAK7, MED18, MED4, MEIS3, MELK, METRN, METTL1, METTL13, METTL14, METTL22, METTL5, MFAP3L,
MFSD2A, MGAM2, MGAT1, MGAT4D, MGAT5B, MIA, MIDN, MIIP, MINAR1, MIPEP, MIR103-1, MIR106A, MIR125A, MIR1271, MIR128-1, MIR146B, MIR152, MIR15A, MIR181C, MIR183, MIR18B, MIR196A-2, MIR205, MIR206, MIR215,
MIR2411, MIR29C, MIR325, MIR339-1, MIR362, MIR378-1, MIR429, MIR484, MIR487B, MIR551A, MIR615, MIR652, MIR744, MIR98, MIR99A, MIRLET7I, MITD1, MKRN2OS, MKS1, MLC1, MLH3, MLLT11, MLN, MLXIPL, MMACHC,
MME, MMP17, MMP19, MND1, MOCS1, MOCS2, MOCS3, MOGAT2, MOS, MOXD1, MPG, MPHOSPH10, MPL, MPP2, MPST, MPZ, MRAP2, MREG, MROH7, MRPL24, MRPL30, MRPL36, MRPS28, MRTO4, MS4A12,
MS4A8, MSANTD1, MSANTD3-TMEFF1, MSANTD4, MSC, MSH5, MSMB, MSR1, MSRB2, MSS51, MST1, MT-2B, MTA2, MTAP, MTFR2, MTHFD1L, MTNR1B, MTRF1, MTRF1L, MUC4, MUTYH, MYBPC2, MYBPH, MYBPHL, MYF6,
MYH15, MYH7, MYH7B, MYL1, MYL2, MYLK2, MYLK4, MYMK, MYO7A, MYO7B, MYOC, MYOZ2, MZT1, NAB1, NACAD, NADK2, NAF1, NAGS, NANOS2, NAPSA, NARF, NAT8, NAT9, NBAS, NCAPG,
NCAPH2, NCF2, NCF4, NCLN, NCR2, NDC1, NDC80, NDE1, NDP, NDUFAF2, NDUFAF4, NDUFAF5, NDUFAF6, NDUFB3, NEBL, NECTIN4, NEFH, NEK10, NEK2, NEK3, NEK5, NELL2, NETO1, NEU2, NEU3,
NEURL1B, NEURL2, NEUROD1, NEUROD4, NEXMIF, NFATC4, NFE2, NFE2L3, NFIL3, NFYA, NGDN, NHLH1, NINL, NKAIN1, NKIRAS1, NKX1-2, NLE1, NLRP3, NLRP4, NLRP6, NMB, NMBR, NMI, NMNAT1, NMRK1,
NMU, NMUR2, NNMT, NOCT, NOL4, NOP14, NOP2, NOP9, NOS3, NOX5, NOXA1, NPAS1, NPC1L1, NPFFR1, NPHP1, NPLOC4, NPM1, NPM3, NPPA, NPS, NPSR1, NPTX2, NPY1R, NPY4R, NR0B1,
NR0B2, NR2E1, NR4A2, NR6A1, NRDE2, NRIP3, NRK, NRL, NRSN1, NRXN1, NRXN3, NSUN5, NSUN6, NSUN7, NTF3, NTHL1, NTM, NTMT1, NTN3, NTNG2, NTRK1, NUAK2, NUBPL, NUCB2, NUDCD2,
NUDT14, NUDT18, NUDT2, NUDT6, NUF2, NUFIP1, NUGGC, NUP210L, NUP43, NUTM1, NWD2, NXPH2, NXPH3, NXPH4, NYAP2, OAZ2, OBP, OBP2B, OC90, OCSTAMP, ODF1, ODF4, OGDHL, OIT3, OLF42-3,
OLFM3, OLFML1, OLIG3, OLR1, ONECUT1, OPALIN, OPLAH, OPN4, OPTC, OR10A4, OR10S1, OR13C3, OR1D5, OR2K2, OR4E2, OR4K17, OR51A7, OR51C1P, OR51F1, OR51G2, OR51S1, OR52H1, OR52J3, OR52R1, OR5C1,
OR6K3, OR6K6, OR6N2, OR6P1, ORAI2, ORC6, OSBPL5, OSBPL7, OSR2, OTC, OTOA, OTOP2, OTOP3, OTUB2, OTUD6A, OTUD6B, OTX1, OVOL1, OXT, P2RX1, P2RX2, P2RX3, P2RX7, P2RY6, PAAF1,
PACRGL, PADI3, PADI4, PAH, PAICS, PAK5, PALB2, PALM2AKAP2, PAM16, PAMR1, PANX2, PAOX, PAPLN, PAPPA2, PAQR7, PARPBP, PARVB, PASK, PATL1, PAX1, PAX4, PAX5, PBDC1, PCED1B, PCID2,
PCLO, PCNX2, PCSK1, PCYT1B, PDC, PDCD2L, PDE11A, PDE7A, PDGFB, PDLIM2, PDRG1, PDX1, PDZD4, PDZD7, PDZK1, PDZK1IP1, PEBP4, PELP1, PENK, PER2, PEX12, PEX3, PFDN4, PFKM, PGBD1,
PGBD5, PGLYRP2, PGLYRP4, PHACTR1, PHF13, PHF21B, PHF24, PHF7, PHKG1, PHLDB2, PHLDB3, PHOSPHO1, PHOX2A, PHTF1, PHYHIP, PI3, PIBF1, PIDD1, PIGF, PIGH, PIGX, PIGZ, PIK3R6, PIM2, PIMREG,
PIPOX, PIWIL4, PJVK, PKD2L1, PKHD1, PKMYT1, PLA2G2D, PLA2G2F, PLA2G4A, PLA2G4F, PLA2G6, PLB1, PLCB2, PLCB3, PLCD4, PLCL2, PLCXD3, PLD5, PLEK, PLEKHA4, PLEKHD1, PLEKHG5, PLEKHG6, PLEKHH2, PLEKHO2,
PLK3, PLPPR1, PLPPR5, PLSCR3, PMF1, PMP2, PMS1, PMVK, PNLIP, PNMA8A, PNMT, PNPLA1, PNPLA3, PNPLA4, PNPT1, POC1A, PODN, PODXL2, POFUT1, POGLUT2, POLD1, POLM, POLN, POLR1A, POLR1C,
POLR2I, POP1, POP5, POU1F1, POU3F1, POU3F4, POU5F1, PPEF1, PPFIA4, PPM1E, PPM1J, PPOX, PPP1R14C, PPP1R1C, PPP1R21, PPP1R36, PPP2R2B, PPP4R4, PPRC1, PPY, PRDM5, PRDM8, PRIMPOL, PRKAG3, PRKG2,
PRKRIP1, PRM2, PROK1, PROX2, PRPF40B, PRPSAP1, PRPSAP2, PRR14, PRR35, PRRX1, PRSS12, PRSS21, PRSS45P, PRSS53, PRSS57, PRX, PRXL2B, PSAPL1, PSMB11, PSMC3IP, PSMD4, PSMG3, PSORS1C2, PSRC1, PSTPIP1,
PTBP1, PTCD1, PTGFR, PTGR2, PTH2, PTH2R, PTK7, PTPDC1, PTPN22, PTPN5, PTPRH, PTPRO, PTPRT, PTPRZ1, PTS, PTX3, PUS7L, PUSL1, PVALB, PXYLP1, PYCARD, PYCR2, PYGM, QPCT, QRICH2,
QTGAL, R3HDML, RAB11FIP3, RAB17, RAB20, RAB33A, RAB34, RAB38, RAB3C, RAB7B, RABEP2, RABEPK, RAD51, RAD51C, RAD52, RAG1, RANBP3L, RAPGEF5, RARG, RASAL1, RASD1, RASGRP4, RASL10A, RASL11A, RASSF5,
RAX, RBBP4, RBBP8, RBBP8NL, RBFA, RBFOX1, RBM44, RBM45, RBP3, RBP7, RDH12, RDH16, RDH5, REC8, REEP4, RELB, REM2, REN, RETN, RETNLB, RFX8, RGCC, RGL3, RGS12, RGS17,
RGS18, RGS3, RGS7BP, RGSL1, RHBDL1, RHBDL2, RHCE, RHO, RHOV, RIBC1, RILP, RIMKLB, RIMS2, RIMS4, RIOK1, RIPOR3, RIPPLY1, RLN2, RMDN2, RMDN3, RMI1, RMND1, RNF113A, RNF122, RNF151,
RNF183, RNF223, RNF25, ROBO2, ROGDI, ROM1, ROPN1, RORB, RPA2, RPIA, RPL26, RPP25, RPRML, RPS15, RPS29, RPS6KA2, RPS6KA6, RPS6KL1, RRAGD, RRH, RRP12, RRP8, RSAD1, RSL24D1, RSPH14,
RSPH3, RSPO4, RTP1, RTP3, RUBCNL, RUMY1, RUNDC3A, RXFP1, RXFP4, RXRG, S100A16, S100A3, S100A9, S100PBP, S1PR2, SAA2, SACK1G, SALL1, SALL3, SAMD14, SAMTOR, SAR1B, SARDH, SARS2, SASH1,
SASS6, SAXO2, SAXO6, SBK1, SBSPON, SCG2, SCG3, SCIMP, SCRN1, SCTR, SCUBE2, SCUBE3, SCYL1, SDR39U1, SDS, SEC14L2, SEC14L5, SELE, SELENOK, SELENOV, SEMA3E, SEMA3F, SEMA5B, SEMA6C, SENP7,
SEPTIN12, SEPTIN3, SERINC4, SERPINA5, SERPINA7, SERPINC1, SERPIND1, SERPINE3, SERPINI1, SERPINI2, SESN2, SETD1A, SETD4, SETD6, SETD9, SEZ6L2, SFMBT1, SFR1, SFRP5, SFT2D3, SFTPA1, SFTPB, SFTPC, SGCG, SGCZ,
SGIP1, SGK2, SGO1, SH2B2, SH2D1A, SH2D2A, SH2D4B, SH2D5, SH3BP5, SH3GL3, SH3RF3, SH3TC1, SH3TC2, SHH, SHOX2, SHROOM2, SIAH2, SIGLEC15, SIPA1L2, SIRPB2, SIRT4, SIT1, SIX1, SIX4, SIX6,
SKA1, SKAP1, SKIC3, SKIDA1, SLA, SLAMF8, SLAMF9, SLC10A2, SLC12A5, SLC12A8, SLC13A1, SLC13A2, SLC13A3, SLC13A4, SLC14A1, SLC15A1, SLC16A11, SLC16A12, SLC16A14, SLC16A3, SLC16A6, SLC16A8, SLC17A8, SLC18A1, SLC1A2,
SLC1A7, SLC20A2, SLC22A13, SLC22A14, SLC22A6, SLC24A1, SLC24A4, SLC25A14, SLC25A15, SLC25A19, SLC25A22, SLC25A33, SLC25A53, SLC26A3, SLC28A2, SLC2A5, SLC2A6, SLC2A7, SLC30A10, SLC30A2, SLC31A2, SLC34A2, SLC35D2, SLC35D3, SLC35F2,
SLC36A4, SLC38A11, SLC38A4, SLC39A2, SLC39A4, SLC39A5, SLC39A6, SLC44A5, SLC46A2, SLC4A1, SLC4A11, SLC5A4, SLC5A7, SLC60A2, SLC67A2, SLC6A1, SLC6A12, SLC6A2, SLC6A3, SLC6A4, SLC71A2, SLC7A1, SLC7A14, SLC7A4, SLC8A3,
SLC9A5, SLCO1C1, SLIT1, SLITRK2, SLPI, SMC5, SMG9, SMIM8, SMOX, SMPD5, SMTNL2, SMYD4, SNAPC5, SNCA, SNED1, SNPH, SNRNP25, SNRNP27, SNRPF, SNTA1, SNX10, SNX12, SNX16, SNX21, SNX31,
SOCS1, SOFU1, SOWAHD, SOX14, SOX3, SPA17, SPACA4, SPACA6, SPACA9, SPAG4, SPAG8, SPATA18, SPATA25, SPATA32, SPATA46, SPATA6L, SPATA7, SPATC1, SPC25, SPDL1, SPEF2, SPMI, SPMIP8, SPMIP9, SPNS3,
SPOCD1, SPOUT1, SPPL2C, SPR, SPSB2, SPSB4, SPTA1, SPTB, SPTSSB, SPTY2D1, SRPK2, SRPK3, SRPX2, SRRM4, SRSF12, ssc-miR-155-3p, ssc-miR-17-5p, ssc-miR-1839-5p, ssc-miR-19b, ssc-miR-30b-5p, ssc-miR-30c-5p, ssc-miR-545-3p, ssc-miR-708-5p, SSUH2, ST18,
ST3GAL1, ST3GAL4, ST3GAL5, ST6GAL2, ST6GALNAC5, STAC2, STAC3, STAP1, STARD4, STARD8, STAT4, STC1, STC2, STING1, STK32A, STK32B, STOML1, STOX1, STPG3, STX1B, STYXL1, SUGP2, SULT2A1, SUSD1, SV2A,
SV2B, SVOP, SVOPL, SWT1, SYCE1, SYCE1L, SYCE3, SYCN, SYCP2, SYDE2, SYK, SYN1, SYNE3, SYNGR4, SYNRG, SYP, SYPL2, SYT13, SYT14, SYT17, SYT2, SYT3, SYT6, SYTL3, TAC3,
TAF1C, TAF1D, TAF3, TAF5, TAGAP, TAGLN3, TAS1R1, TAS1R3, TAS2R9, TBATA, TBC1D10B, TBC1D12, TBC1D16, TBC1D2, TBC1D25, TBC1D32, TBC1D7, TBK1, TBKBP1, TBR1, TBX18, TBX2, TBX20, TBX22, TBX4,
TCAIM, TCEAL8, TCF19, TCF7L1, TCL1A, TDH, TDP1, TDRD12, TDRD6, TDRD9, TDRKH, TEC, TECPR1, TECPR2, TEDC2, TEDDM1, TEFM, TENM2, TENT4A, TERT, TESC, TESPA1, TEX14, TEX30, TEX44,
TEX52, TEX9, TF-2, TFAP2A, TFAP2C, TFDP1, TFEC, TFPI, TFR2, TGFA, TGFB3, TGM1, THAP1, THAP6, THAP9, THEMIS, THSD1, THUMPD1, TIAM2, TICRR, TIE1, TIFA, TIMD4, TIMELESS, TIMM8A,
TIMP4, TIPE2, TIPE3, TJAP1, TLL1, TLR10, TLX1, TMA16, TMC3, TMCO4, TMED9, TMEM106A, TMEM107, TMEM108, TMEM114, TMEM130, TMEM132B, TMEM132C, TMEM132E, TMEM138, TMEM143, TMEM14A, TMEM150C, TMEM156, TMEM170B,
TMEM177, TMEM178B, TMEM182, TMEM196, TMEM200A, TMEM208, TMEM212, TMEM220, TMEM223, TMEM229A, TMEM236, TMEM242, TMEM244, TMEM247, TMEM252, TMEM266, TMEM270, TMEM273, TMEM35A, TMEM38A, TMEM40, TMEM52, TMEM63C, TMEM74, TMEM82,
TMEM86A, TMEM86B, TMEM89, TMEM8B, TMEM92, TMEM95, TMF1, TMPRSS11D, TMPRSS11F, TMPRSS4, TMPRSS5, TMPRSS6, TNF, TNFAIP1, TNFRSF9, TNFSF11, TNFSF13, TNFSF13B, TNFSF15, TNIP2, TNIP3, TNNC1, TNNC2, TNNI3, TNNT1,
TNNT2, TNP2, TNR, TOE1, TOMM40L, TOMM6, TOP3B, TOPAZ1, TP53I3, TP63, TP73, TPBG, TPMT, TPRKB, TPST2, TRAF3IP3, TREM2, TREX1, TRH, TRHDE, TRIB3, TRIM10, TRIM32, TRIM40, TRIM42,
TRIM45, TRIM55, TRIM59, TRIM67, TRIM7, TRIM72, TRIP4, TRIP6, TRMO, TRMT10C, TRMT11, TRMT1L, TRMT61B, TRMU, TROAP, TRPC3, TRPC6, TRPM3, TRPM8, TRPV2, TRPV4, TSC22D4, TSEN2, TSEN34, TSKS,
TSLIG3B, TSPAN18, TSPAN33, TSPAN5, TSSK2, TSSK3, TTC12, TTC16, TTC21A, TTC21B, TTC27, TTC29, TTC36, TTC5, TTC8, TTF1, TTLL4, TTYH1, TUBD1, TUBE1, TUBGCP5, TUBGCP6, TULP3, TXLNB, TXNDC16,
TXNDC9, TXNL4A, TYW1, TYW3, TYW5, UBAC2, UBAP1, UBASH3A, UBE2O, UBE2V1, UBIAD1, UBOX5, UBQLN3, UBR7, UBXN10, UCHL1, UHRF1, ULK3, UMOD, UNC5D, UNCX, UOX, UPK1A, UPK2, UPK3A,
UPK3BL2, UQCC1, URAD, URGCP, USH1G, USHBP1, USP13, USP43, USP44, USP46, USP47, USP49, USP53, USP54, UTP15, VASN, VAT1L, VAV2, VAV3, VAX2, VEGFC, VGF, VGLL1, VMO1, VNN2,
VPREB1, VPS37B, VSIG1, VSIG10L, VSIG8, VSTM1, VSTM2B, VSTM2L, VSTM5, VSX2, VWA5A, VWA7, VWC2, VWC2L, VXN, WAP, WARS2, WASF3, WBP2, WDR27, WDR33, WDR38, WDR54, WDR64, WDR73,
WDR81, WDR89, WDR90, WDR91, WDR97, WEE2, WHRN, WNK3, WNT16, WNT2, WNT3, WNT5A, WNT8B, WSCD2, XCR1, XKR5, XKR7, XKR8, XKRX, XPA, XRCC2, XYLT2, YEATS4, YIF1B, YOD1,
YTHDC2, ZACN, ZAN, ZBBX, ZBTB12, ZBTB24, ZBTB3, ZBTB49, ZBTB8B, ZC3H12B, ZC3H8, ZCCHC8, ZCRB1, ZDBF2, ZDHHC1, ZDHHC22, ZDHHC8, ZFAND4, ZFAT, ZFHX2, ZFP28, ZFP69B, ZFYVE19, ZFYVE28, ZIC1,
ZIC4, ZIC5, ZKSCAN2, ZKSCAN5, ZMAT1, ZMAT4, ZMYND10, ZMYND12, ZMYND15, ZNF10, ZNF175, ZNF180, ZNF181, ZNF185, ZNF202, ZNF205, ZNF213, ZNF215, ZNF235, ZNF25, ZNF263, ZNF283, ZNF32, ZNF322, ZNF35,
ZNF354B, ZNF366, ZNF367, ZNF385B, ZNF397, ZNF45, ZNF471, ZNF484, ZNF503, ZNF524, ZNF567, ZNF575, ZNF576, ZNF583, ZNF584, ZNF624, ZNF641, ZNF646, ZNF662, ZNF668, ZNF684, ZNF704, ZNF713, ZNF783, ZNF784,
ZNF786, ZNF789, ZNF804A, ZNF81, ZNHIT6, ZP2, ZP3, ZP4, ZPLD1, ZPR1, ZRANB3, ZSCAN12, ZSCAN20, ZSCAN31, ZSWIM1, ZSWIM3, ZSWIM5, ZSWIM9

Genes annotated directly: confidence 1, Array (5619):
PSMD12 SPSB3 FOXP3 ANKRD29 PITPNM2 CHMP6 ADPRS CRBN UXT TEAD3 JMJD8 RELT CLK1 LZTFL1 ZNF143 RAPGEF2 MRPL43 ADAP2 NSL1 SLC35F6 PRKAA2 USB1 PSMD9 WT1 SLC28A3
UNC5A RFXANK CD40LG BCL6B PIKFYVE RORA DERL3 TOR2A NOAZFP SSBP3 PDCL3 HHIPL1 RNF138 GPS2 TTC9B ADCY9 SLX4 NDEL1 GTF2B SERPINE1 HYKK SNRPC LACC1 TRPC1 PLEKHA1
PRRC2B SPATA17 RHOBTB1 ZW10 MDGA1 USPL1 PGM2L1 DOCK7 SCART1 BICRAL SLC25A17 PSMB3 XKR4 LOC100522569 C14H22orf15 MTHFD2 ARMCX2 QPRT SOHLH1 IFI35 TRIM50 DBNL MAGEB18 TMED5 FANK1
OSTF1 PDE1B KLHL1 AP5Z1 DGKQ CTNND1 CYRIA APOOL CHEK1 RNF141 NRF1 MMS19 USP10 PRKAG2 LONRF3 BTD PIP4P2 CD300LG SYMPK WDR35 TNFRSF17 MGST2 ATG9B ZNF326 BCL10
NCBP2 MCFD2 CAMSAP2 SPRTN SLCO1A2 MTFR1L C1GALT1C1 SETDB1 ATF5 ZBTB7B FMN2 TRIAP1 LRFN3 PIF1 SRSF9 A0A286ZW56_PIG CACNA1E PLAA DPP4 ADNP2 UBE2C GPR15 H2AC1 LITAF HSD11B1
GLMP ASH2L CNTN1 HNRNPAB RND1 USP36 TTC7A FOXL1 PPID FECH RASGRP3 PGAP3 C7orf50 RHOBTB3 ITGB1BP2 NAGPA TMUB2 CPLANE1 KRT75 ETS2 SLC25A21 USP11 DTL GSTK1 LUC7L
ITGA4 ZIC3 ZFPM2 C8orf37 LOC100153093 TEX2 QRFPR TMEM234 RSL1D1 BDKRB2 CYP4V2 COMMD2 RNF217 MRPS24 PLD4 RPL27A CARD10 MFNG NLRX1 RNF121 DIPK1B CCRL2 THAP3 ILKAP MON1B
ADO TPX2 HMGCS2 PLAG1 DIPK2B HEATR5B GGT7 C12H17orf75 NICOL1 ANO10 MYO1G SAG DOLPP1 LOC100620339 UIMC1 PJA1 CDC25B KIF1C SEMA7A TNFRSF18 FADS6 TCTN3 SEMA3G ADORA2A F1RXJ3_PIG
TCAF1 PRRC1 CREB5 CEACAM16 RUFY3 EED DOK1 SCN2B NSMCE4A CCN4 MVP PIEZO2 SUPT3H AFG2A CHPF NDUFB11 GALT PAK1IP1 MGAT3 SMS SLA-DOA MAD2L1BP STAMBPL1 MTFMT FBXO3
MRPS5 ZNF609 SSR1 PLGRKT ZNF622 CDC42BPB A0A5G2RNA6_PIG KCND2 CDKL2 POLDIP2 CTPS2 EEF2K DKK2 TMEM176A CCN5 NUDT19 LOC100525350 GOLGA1 DUOX1 ABHD13 NDUFB6 SGF29 TRMT10B HEBP2 NOL12
AMELX KPNA7 ZCCHC17 CENPI MRPL45 AHNAK2 ARHGAP28 RPL26L1 STAM RILPL2 AP1S2 MIR23A MEGF9 P2RY13 ABCG8 ACBD6 SLC25A32 AKTIP E2F4 ZNF449 RADIL RNF125 GRIK5 PIP4K2A RBSN
DHX40 TMOD2 CLDN3 PGLYRP1 PPP1R3D AK4 PGS1 MAST4 LEF1 MIR130B NUP54 CD247 BCAT1 UTS2 UBR1 SCML2 LOC100152712 CHM TCEA1 LMF1 I3LFU3_PIG PLAC8 PLAU CCDC12 ADAMTS15
TRAF5 ZNF34 NGLY1 NCALD SPOPL CCDC47 RTF2 ZFTRAF1 VCPIP1 DGUOK RUNX2 HDHD2 MTMR11 CPEB3 SLC36A1 BCAP31 LOC100153094 ZC3H4 LRWD1 DNASE1 SH3GL2 UBE3A TMED6 GHRHR ETHE1
SLC17A5 MED10 NLN TAB3 MIR27A ANKRD13B RNF167 EIF4E2 BRPF1 RBM17 SUGCT FAM110B CREB3L4 ASB13 VILL ARHGAP36 TXNRD3 ZFYVE27 TATDN3 TTBK2 SLC30A4 POM121C ORAI3 ARHGEF1 GRIPAP1
CRYBB3 AXIN2 HMOX2 CD2BP2 PROCR MIB2 ATG3 BCLAF3 EAPP LOC100737988 CTIF SYBU NOVA1 TMCC2 P3H3 FAM234A ADGRL4 PLEKHS1 FAM135A SH2D6 DYRK1B CRTAP UBE2W DCUN1D5 CSNK1G2
PTPN18 CRAMP1 CENPC PTPRB CASR GIMAP6 SELENOS U2AF1L4 ZKSCAN4 EXD3 DCAF17 CCDC61 GTPBP4 TBX15 EVI5 SIPA1L1 VDR PLA2R1 HEXIM1 PINX1 HEATR1 ENTPD8 STK33 MYO16 BTBD8
MTERF3 TCAP PSMD7 FBXL6 A0A5G2QZ01_PIG ACVRL1 ECD LYVE1 KIAA1217 DAB2IP CAPN7 PHC1 SPNS1 HIVEP1 WNT7A ABCA6 NANOS1 TTI1 LYPLA2 DHTKD1 MRM3 SOCS7 IKBKG PIGL USP1
NEK9 MOK ABCF1 PLEKHH1 LOC100624329 IVL TASOR2 KIF20B GATC CDK12 GON4L THEMIS2 POP7 ANAPC11 NFKB1 DET1 BUD23 TNFRSF12A ZNF292 NFKBIE PEG3 MMAB LOC100514860 JADE1 EDEM2
COL8A2 IFRD2 KRT10 WDR7 NALF2 NDRG2 UBTF TRIM66 NIT2 POU2AF3 PTPRJ GGNBP2 PIK3R4 DGKZ DUSP19 WSCD1 TTC39C ASF1B PPP2R3A HHIP ARHGAP20 GATA4 QPCTL PDIA5 ATXN7L1
